# SLC25A22

Organism: Homo sapiens
Source: miEAA, NPInter mature

microRNAs (39):
- hsa-miR-1226-3p
- hsa-miR-1236-3p
- hsa-miR-1291
- hsa-miR-15a-3p
- hsa-miR-15b-3p
- hsa-miR-16-1-3p
- hsa-miR-17-3p
- hsa-miR-194-5p
- hsa-miR-195-3p
- hsa-miR-2115-3p
- hsa-miR-25-3p
- hsa-miR-29a-3p
- hsa-miR-29b-2-5p
- hsa-miR-29c-3p
- hsa-miR-3065-3p
- hsa-miR-3133
- hsa-miR-361-3p
- hsa-miR-363-5p
- hsa-miR-367-3p
- hsa-miR-412-3p
- hsa-miR-424-3p
- hsa-miR-425-5p
- hsa-miR-485-3p
- hsa-miR-494-3p
- hsa-miR-497-3p
- hsa-miR-501-3p
- hsa-miR-502-5p
- hsa-miR-542-3p
- hsa-miR-548a-3p
- hsa-miR-548e-3p
- hsa-miR-548f-3p
- hsa-miR-549a-3p
- hsa-miR-641
- hsa-miR-646
- hsa-miR-6838-5p
- hsa-miR-877-3p
- hsa-miR-891b
- hsa-miR-92a-1-5p
- hsa-miR-92b-3p
